Set: PMC8519939-41525 2021 248 MOESM3 ESM.xlsx-Up Cluster 1 Vs 4-Ensembl Gene ID
Species: Homo sapiens
Database: Enrichr library Rummagene signatures
Study: PMC8519939
Set type: gene sets mined from supplementary tables of open-access papers
Resource: https://rummagene.com/

Labelled up (74):
ANLN, ARPC1A, ATAD2, ATP5ME, BRD2, CCN2, CCNC, CDK6, CDKN2A, CENPH, CEP162, CEP41, CIBAR1, CILK1, CNN3, CSNK1A1, DEK, DNAJB6, DNAJC2, EZH2, FBXO5, FHL1, FOSL1, HDAC2, HES1,
HMGA2, HMGB2, HMMR, HORMAD1, HSP90AA1, HSP90AA4P, LIMA1, MAEA, MAP1LC3B, MAP1LC3B2, MAPKAP1, MDK, MDN1, MLF1, MOK, MYBL1, NCAPG, NDC80, NDUFA5, NDUFB5, NF2, NUF2, PHLDA1, PRKAG2, PRR11,
PSMB1, RAB31, RFC1, RFLNB, RFWD3, RHEB, RHOBTB3, RPF2, SBDS, SEH1L, SMCHD1, SOX9, SPDL1, SRPX, STMN3, STOML2, SYCP2, TDRD12, TERF2IP, TOMM34, TRAPPC2L, UBE2B, UHMK1, ZNHIT1
